# Recurrent Sinusitis

Organism: Homo sapiens
Source: Harmonizome dataset DisGeNET Gene-Disease Associations
Set type: disease
Association: gene-disease associations curated from genetic association studies
Measurement: genetic association by data aggregation from genome-wide association and other genetic association studies

A recurrent form of sinusitis. (Human Phenotype Ontology, HP_0011108)

Genes (40):
- ACP5 (acid phosphatase 5, tartrate resistant)
- CD19 (CD19 molecule)
- CFAP298 (cilia and flagella associated protein 298)
- CFI (complement factor I)
- CR2 (complement C3d receptor 2)
- DNAAF11 (dynein axonemal assembly factor 11)
- DNAAF2 (dynein axonemal assembly factor 2)
- DNAAF4 (dynein axonemal assembly factor 4)
- DNAAF5 (dynein axonemal assembly factor 5)
- DNAAF6 (dynein axonemal assembly factor 6)
- DNAH11 (dynein axonemal heavy chain 11)
- DNAI2 (dynein axonemal intermediate chain 2)
- DOCK8 (dedicator of cytokinesis 8)
- DRC2 (dynein regulatory complex subunit 2)
- FCGR3A (Fc gamma receptor IIIa)
- GAS2L2 (growth arrest specific 2 like 2)
- HPGDS (hematopoietic prostaglandin D synthase)
- HYDIN (HYDIN axonemal central pair apparatus protein)
- ICOS (inducible T cell costimulator)
- IL17RA (interleukin 17 receptor A)
- IL21R (interleukin 21 receptor)
- KMT2B (lysine methyltransferase 2B)
- LRBA (LPS responsive beige-like anchor protein)
- MGP (matrix Gla protein)
- NCF4 (neutrophil cytosolic factor 4)
- NFKB2 (nuclear factor kappa B subunit 2)
- NME8 (NME/NM23 family member 8)
- ODAD1 (outer dynein arm docking complex subunit 1)
- ODAD2 (outer dynein arm docking complex subunit 2)
- PTGDS (prostaglandin D2 synthase)
- RNF168 (ring finger protein 168)
- RSPH1 (radial spoke head component 1)
- RSPH4A (radial spoke head component 4A)
- SH3KBP1 (SH3 domain containing kinase binding protein 1)
- SPAG1 (sperm associated antigen 1)
- TNFRSF13B (TNF receptor superfamily member 13B)
- TNFRSF13C (TNF receptor superfamily member 13C)
- UNC119 (unc-119 lipid binding chaperone)
- USB1 (U6 snRNA biogenesis phosphodiesterase 1)
- ZMYND10 (zinc finger MYND-type containing 10)

Link: https://www.disgenet.org/browser/0/1/0/C0581354
